peptidyl-lysine acetylation (GO:0018394)
Rattus norvegicus, miEAA, GO Annotations indirect mature

microRNAs (7):
- rno-miR-138-5p
- rno-miR-140-5p
- rno-miR-200a-3p
- rno-miR-25-3p
- rno-miR-34a-5p
- rno-miR-93-5p
- rno-miR-9a-5p
